Organism: Gallus gallus
Source: Gene Ontology annotations
Aspect: biological process
Evidence codes: IBA biological aspect of ancestor; IEA electronic annotation

Genes annotated directly (4):
- CBL (Cbl proto-oncogene): involved in, IEA
- EPS15 (epidermal growth factor receptor pathway substrate 15): involved in, IEA
- LRSAM1 (leucine rich repeat and sterile alpha motif containing 1): involved in, IEA
- NEURL1B (neuralized E3 ubiquitin protein ligase 1B): involved in, IBA

GO term: ubiquitin-dependent endocytosis
Endocytosis of a protein that requires the substrate to be modified by ubiquitination. Several plasma membrane proteins, including cell surface permeases and some receptors, are targeted for internalization by endocytosis, and are thereafter delivered to the vacuole or lysosome, where they are degraded.
Identifier: GO:0070086
Synonyms: ubiquitin-mediated endocytosis
Parent terms: is a endocytosis; is a protein transport; is a protein localization to organelle; is a establishment of protein localization to organelle
